GO term: stress fiber
Species: Canis lupus familiaris
Database: Gene Ontology annotations
Description: A contractile actin filament bundle that consists of short actin filaments with alternating polarity, cross-linked by alpha-actinin and possibly other actin bundling proteins, and with myosin present in a periodic distribution along the fiber.
Identifier: GO:0001725
Synonyms: stress fibre
Parent terms: is a actomyosin; is a contractile actin filament bundle
Aspect: cellular component
Evidence codes: IBA biological aspect of ancestor; IEA electronic annotation; ISS sequence or structural similarity

Genes annotated directly (7):
- GAS2L2 (growth arrest specific 2 like 2): colocalizes with, IBA | located in, IEA
- TLNRD1 (talin rod domain containing 1): colocalizes with, IEA
- MYH9 (myosin heavy chain 9): located in, IEA; ISS
- XIRP2 (xin actin binding repeat containing 2): colocalizes with, IBA; IEA | located in, IEA
- FHOD1 (formin homology 2 domain containing 1): colocalizes with, IEA
- GAS2L1 (growth arrest specific 2 like 1): colocalizes with, IBA | located in, IEA
- XIRP1 (xin actin binding repeat containing 1): colocalizes with, IBA; IEA | located in, IEA

Genes annotated directly: located in, IEA (25):
- ASB2 (ankyrin repeat and SOCS box containing 2)
- SH2B2 (SH2B adaptor protein 2)
- DCTN4 (dynactin subunit 4)
- PDLIM4 (PDZ and LIM domain 4)
- PALLD (palladin, cytoskeletal associated protein)
- FBLIM1 (filamin binding LIM protein 1)
- EVL (Enah/Vasp-like)
- PPP1R12A (protein phosphatase 1 regulatory subunit 12A)
- DIXDC1 (DIX domain containing 1)
- PPP1R12B (protein phosphatase 1 regulatory subunit 12B)
- SEPTIN7 (septin 7)
- FERMT2 (FERM domain containing kindlin 2)
- PDLIM3 (PDZ and LIM domain 3)
- SIPA1L3 (signal induced proliferation associated 1 like 3)
- AFAP1 (actin filament associated protein 1)
- CORO1B (coronin 1B)
- MST1R (macrophage stimulating 1 receptor)
- LUZP1 (leucine zipper protein 1)
- ILK (integrin linked kinase)
- LIMA1 (LIM domain and actin binding 1)
- PPP1R12C (protein phosphatase 1 regulatory subunit 12C)
- PDLIM5 (PDZ and LIM domain 5)
- MYH14 (myosin heavy chain 14)
- PGM5 (phosphoglucomutase 5)
- DST (dystonin)

Genes annotated directly: is active in, IBA (4):
- ACTA1 (actin alpha 1, skeletal muscle)
- A0A8I3Q9G4
- MYL12B (myosin light chain 12B)
- A0A8I3NNA5

Genes annotated directly: is active in, IBA | located in, IEA (17):
A0A8I3QB47 ABLIM1 ABLIM3 DAAM1 DBN1 FAM107A FHL3 LDB3 LIMCH1 LPP MYLK PDLIM1 PDLIM2 SYNPO SYNPO2 TRIP6 ZYX
